Organism: Homo sapiens
Source: Rat Genome Database disease ontology annotations
Evidence codes: IAGP association of genotype and phenotype

Genes annotated directly (1):
- NUP107 (nucleoporin 107): IAGP from ClinVar; IAGP from OMIM; IAGP from ClinVar PMID:25558065; 1 more

Disease: Galloway-Mowat syndrome 7
A Galloway-Mowat syndrome that has material basis in homozygous or compound heterozygous mutation in the NUP107 gene on chromosome 12q15.
Identifier: DOID:0061290
Synonyms: GAMOS7
Parent terms: is a autosomal recessive disease; is a Galloway-Mowat syndrome
